Set: negative regulation of mitochondrion organization
Species: Homo sapiens
Database: Harmonizome dataset GO Biological Process Annotations 2015
Description: Any process that decreases the frequency, rate or extent of a process involved in the formation, arrangement of constituent parts, or disassembly of a mitochondrion. (Gene Ontology, GO_0010823)
Link: http://amigo.geneontology.org/amigo/term/GO:0010823
Set type: biological process

Genes (36):
- ACAA2 (acetyl-CoA acyltransferase 2)
- AKT1 (AKT serine/threonine kinase 1)
- ARRB2 (arrestin beta 2)
- AVP (arginine vasopressin)
- BCL2L1 (BCL2 like 1)
- BNIP3 (BCL2 interacting protein 3)
- FLCN (folliculin)
- FXN (frataxin)
- GPX1 (glutathione peroxidase 1)
- HGF (hepatocyte growth factor)
- HIGD1A (HIG1 hypoxia inducible domain family member 1A)
- IER3 (immediate early response 3)
- IGF1 (insulin like growth factor 1)
- LIG3 (DNA ligase 3)
- LMNA (lamin A/C)
- LRRK2 (leucine rich repeat kinase 2)
- MALSU1 (mitochondrial assembly of ribosomal large subunit 1)
- MPV17L (MPV17 mitochondrial inner membrane protein like)
- MTOR (mechanistic target of rapamycin kinase)
- MUL1 (mitochondrial E3 ubiquitin protein ligase 1)
- NOL3 (nucleolar protein 3)
- OMA1 (OMA1 zinc metallopeptidase)
- OPA1 (OPA1 mitochondrial dynamin like GTPase)
- PARL (presenilin associated rhomboid like)
- PID1 (phosphotyrosine interaction domain containing 1)
- PINK1 (PTEN induced kinase 1)
- PPIF (peptidylprolyl isomerase F)
- PRELID1 (PRELI domain containing 1)
- PRKN (parkin RBR E3 ubiquitin protein ligase)
- PSMD10 (proteasome 26S subunit, non-ATPase 10)
- SLC25A5 (solute carrier family 25 member 5)
- SLC35F6 (solute carrier family 35 member F6)
- TIGAR (TP53 induced glycolysis regulatory phosphatase)
- TP53 (tumor protein p53)
- TRIAP1 (TP53 regulated inhibitor of apoptosis 1)
- VAT1 (vesicle amine transport 1)
